Disease: syndromic X-linked intellectual disability Claes-Jensen type
Species: Rattus norvegicus
Database: Alliance of Genome Resources disease annotations
Description: A syndromic X-linked intellectual disability characterized by severe intellectual deficit associated with variable clinical manifestations including spasticity, cryptorchidism, maxillary hypoplasia, alopecia areata, epilepsy, short stature, impaired speech and behavioral problems that has material basis in mutation in the KDM5C gene on chromosome Xp11.
Identifier: DOID:0060809
Synonyms: KDM5C-related condition; KDM5C-related disorder; MRXS16; MRXSCJ; MRXSJ; syndromic X-linked intellectual developmental disorder 16
Parent terms: is a syndromic X-linked intellectual disability; is a X-linked recessive disease
Evidence codes: IEA electronic annotation

Associated genes (4):
- Kdm5a (lysine demethylase 5A): implicated via orthology, IEA based on Kdm5 (Dme)
- Kdm5b (lysine demethylase 5B): implicated via orthology, IEA based on Kdm5 (Dme)
- Kdm5c (lysine demethylase 5C): implicated via orthology, IEA based on KDM5C (Hsa), Kdm5 (Dme), Kdm5c (Mmu)
- Kdm5d (lysine demethylase 5D): implicated via orthology, IEA based on Kdm5 (Dme)
